# Papillon-Lefevre disease

Organism: Rattus norvegicus
Source: Alliance of Genome Resources disease annotations
Evidence codes: IEA electronic annotation

An ectodermal dysplasia that is characterized by palmoplantar keratoderma associated with early-onset periodontitis and has material basis in homozygous or compound heterozygous mutation in the cathepsin C gene on chromosome 11q14.

Associated genes (1):
- Ctsc (cathepsin C): implicated via orthology, IEA based on CTSC (Hsa)

Identifier: DOID:3389
Synonyms: Haim Monk Syndrome; keratosis palmoplantaris with periodontopathia; keratosis palmoplantar periodontopathies; keratosis palmoplantar periodontopathy; palmoplantar keratoderma with periodontitis; PALS
Parent terms: is a autosomal recessive disease; is a tooth disease; is a ectodermal dysplasia; is a periodontal disease; is a palmoplantar keratosis
